# P00005 Angiogenesis

Organism: Homo sapiens
Source: miEAA, miRWalk Pathways mature

microRNAs (204):
hsa-miR-877-3p, hsa-miR-425-5p, hsa-miR-429, hsa-miR-139-5p, hsa-miR-17-5p, hsa-miR-192-5p, hsa-miR-33a-5p, hsa-miR-133b, hsa-miR-615-3p, hsa-miR-149-5p, hsa-miR-185-5p, hsa-miR-106b-5p, hsa-miR-135a-5p, hsa-miR-16-5p, hsa-miR-769-3p, hsa-miR-29c-3p, hsa-miR-326, hsa-miR-548b-3p, hsa-miR-125b-5p, hsa-miR-27a-3p, hsa-miR-26b-5p, hsa-miR-320b, hsa-miR-106b-3p, hsa-miR-134-5p, hsa-miR-34c-5p,
hsa-miR-215-5p, hsa-miR-124-3p, hsa-miR-372-3p, hsa-miR-203a-3p, hsa-let-7e, hsa-miR-20b-5p, hsa-miR-744-5p, hsa-miR-1226-3p, hsa-miR-200b-3p, hsa-miR-135b-5p, hsa-miR-30c-5p, hsa-miR-199b-5p, hsa-miR-155-5p, hsa-miR-24-2-5p, hsa-miR-141-3p, hsa-miR-193b-5p, hsa-miR-27b-3p, hsa-miR-181d-5p, hsa-miR-433-3p, hsa-miR-146b-3p, hsa-miR-197-3p, hsa-miR-378a-3p, hsa-miR-130b-5p, hsa-miR-143-3p, hsa-miR-373-3p,
hsa-miR-138-5p, hsa-miR-181b-5p, hsa-miR-218-5p, hsa-miR-122-5p, hsa-miR-140-5p, hsa-miR-302d-3p, hsa-miR-302b-3p, hsa-miR-423-5p, hsa-miR-30b-5p, hsa-miR-484, hsa-let-7e-5p, hsa-miR-708-5p, hsa-miR-10a-5p, hsa-miR-193a-3p, hsa-miR-296-3p, hsa-miR-181a-5p, hsa-miR-532-3p, hsa-miR-324-3p, hsa-miR-383-5p, hsa-miR-1292-5p, hsa-miR-320a-3p, hsa-miR-199a-3p, hsa-miR-148b-3p, hsa-miR-20a-5p, hsa-miR-766-3p,
hsa-miR-210-3p, hsa-miR-103a-3p, hsa-miR-1260b, hsa-miR-9-5p, hsa-miR-769-5p, hsa-miR-519d-3p, hsa-miR-744-3p, hsa-miR-21-5p, hsa-miR-342-3p, hsa-miR-19b-3p, hsa-miR-505-5p, hsa-miR-503-5p, hsa-miR-133a-3p, hsa-miR-34a-5p, hsa-let-7i-5p, hsa-miR-1303, hsa-miR-18a-3p, hsa-miR-30a-5p, hsa-miR-23a-3p, hsa-miR-222-3p, hsa-miR-93-5p, hsa-miR-424-5p, hsa-miR-29a-3p, hsa-miR-129-1-3p, hsa-miR-195-5p,
hsa-miR-92a-3p, hsa-miR-25-3p, hsa-miR-1-3p, hsa-miR-223-3p, hsa-miR-129-5p, hsa-miR-18a-5p, hsa-miR-193b-3p, hsa-miR-378a-5p, hsa-miR-204-5p, hsa-miR-15a-5p, hsa-miR-92b-3p, hsa-miR-34b-3p, hsa-miR-26a-5p, hsa-miR-361-5p, hsa-let-7b-5p, hsa-miR-107, hsa-miR-377-3p, hsa-miR-146b-5p, hsa-miR-24-3p, hsa-miR-196a-5p, hsa-miR-181c-5p, hsa-miR-302a-3p, hsa-mir-31, hsa-miR-500a-3p, hsa-miR-125a-5p,
hsa-miR-96-5p, hsa-miR-15b-5p, hsa-miR-98-5p, hsa-miR-31-5p, hsa-miR-106a-5p, hsa-miR-100-5p, hsa-miR-128-3p, hsa-miR-200c-3p, hsa-miR-146a-5p, hsa-miR-320c, hsa-miR-451a, hsa-miR-489-3p, hsa-miR-520h, hsa-miR-150-5p, hsa-miR-147a, hsa-miR-302c-3p, hsa-miR-137-3p, hsa-miR-191-5p, hsa-miR-375-3p, hsa-miR-183-5p, hsa-miR-101-3p, hsa-miR-145-5p, hsa-miR-31-3p, hsa-miR-126-3p, hsa-miR-519c-3p,
hsa-miR-7-5p, hsa-miR-1914-3p, hsa-miR-221-3p, hsa-miR-28-5p, hsa-miR-449c-5p, hsa-miR-449a, hsa-miR-144-3p, hsa-miR-330-3p, hsa-let-7g-5p, hsa-let-7a-5p, hsa-miR-346, hsa-miR-22-3p, hsa-miR-455-3p, hsa-miR-542-3p, hsa-miR-524-5p, hsa-miR-182-5p, hsa-let-7c-5p, hsa-miR-421, hsa-miR-10b-5p, hsa-miR-214-3p, hsa-miR-504-5p, hsa-miR-224-5p, hsa-miR-376a-3p, hsa-miR-99a-5p, hsa-miR-29b-3p,
hsa-miR-140-3p, hsa-miR-208a-3p, hsa-miR-877-5p, hsa-miR-520g-3p, hsa-miR-337-3p, hsa-miR-23b-3p, hsa-miR-324-5p, hsa-miR-330-5p, hsa-miR-1229-3p, hsa-miR-186-5p, hsa-miR-217-5p, hsa-miR-19b-1-5p, hsa-miR-34b-5p, hsa-miR-483-5p, hsa-miR-200a-3p, hsa-miR-32-5p, hsa-miR-331-3p, hsa-miR-148a-3p, hsa-miR-1301-3p, hsa-miR-335-5p, hsa-miR-423-3p, hsa-miR-17-3p, hsa-miR-149-3p, hsa-miR-505-3p, hsa-miR-622,
hsa-miR-205-5p, hsa-miR-130b-3p, hsa-let-7d-5p, hsa-miR-132-3p
